Organism: Rattus norvegicus (genes given as human orthologs)
Source: Harmonizome dataset MoTrPAC Rat Endurance Exercise Training
Set type: tissue sample
Association: gene-tissue sample association by differential expression of gene across tissue samples
Measurement: gene expression by RNA-seq

High expression (531):
EPG5, IDI1, CCP110, GPR180, CYP51A1, LAMA1, HERC4, SRF, JMJD1C, LYST, GLG1, OTUD4, PARG, RNF111, PLEKHM1, MON1B, RAD23B, MAPKAPK2, USP24, PGRMC1, PPARD, ATXN7L3B, UBN1, ERCC6, MAN1B1,
SMOC2, NCOR2, SLC23A2, SLTM, PADI4, NAB1, USP32, HMCN1, BIRC2, SCARF2, BAZ1B, AFF1, MSMO1, CAND1, HCRTR1, PITHD1, PPP4R3A, HNRNPU, ZNF461, RRP1, MORF4L2, TUBGCP3, HSPA4, LAPTM4A, IRAK2,
NFKB1, MNT, MYO10, KDM5B, SENP6, RSRP1, UBALD1, TRIP11, FAM222B, IQUB, AAK1, FOSL1, RXFP1, PPP4R3B, PSTPIP2, HAPLN2, BTBD9, TXNDC5, CNOT1, USP7, GDAP2, SFPQ, DUSP5, OCA2, SLC25A30,
BRD8, MYH9, PRKACB, DCLK1, DDX3X, USP9X, GSPT1, CCDC86, ANO6, CMTM6, UBE2Z, SRSF1, HNRNPK, HNRNPC, SUPT6H, CLMP, RPL6, YTHDF2, CBLN2, PAPOLA, ID4, HNRNPM, WNT9B, CDK12, USP10,
PTEN, CGRRF1, DBP, ETNK1, YTHDC1, ARSB, RNF40, IRF2BPL, RANBP2, PCNA, SLC33A1, CREM, EIF4G2, PPP1R10, YWHAQ, NR1D1, SON, UBE2V2, ARIH1, PTGES3, CEP89, ACSL4, NUP153, RTN4, BOD1,
RBM39, WAPL, COQ10B, FGFR2, CCL14, H2AX, UBTD1, SORCS2, MAP10, SCARB1, ATP11A, PNOC, DNAJB4, JAK1, BTLA, HSPA8, DNAJB13, PAIP1, PER2, KHDRBS1, PPP4R2, RBM27, GLS, CWC25, NTN1,
SRSF6, DDIT3, ITM2C, LRP4, PITRM1, EIF1AX, ATP10A, NXF1, RYR3, NPM3, KRT23, DDX46, NKD2, KDM5A, AHCTF1, GTPBP4, SATB1, ADAMTSL1, NR1D2, DDX24, ANXA11, CACUL1, HACD3, CAPZA1, NFAT5,
PDE2A, FAM91A1, KMT2D, RPL4, MOB4, DHX15, TCERG1, ZFAND5, DDX42, USP16, LHFPL6, NR2F2, ZWINT, SAMD14, ZYX, LARP1, FILIP1, IER3, ACAT2, SFRP1, FBXO33, CPXM2, PELO, FBXO46, CCL21,
MAPKBP1, UBE2D3, EIF2S1, DMTF1, CTDP1, TMEM115, EIF3M, MACO1, RPS6KB1, TXNDC9, PIP5K1A, MAN1A1, IPO7, STK24, ELL2, TSR1, XPOT, PTPN9, NAGK, BRD1, EEF1A1, SDCBP, COL12A1, LONP1, EMD,
TMC5, TRA2B, CPSF2, SLC2A10, TSLIG3A, MOB1A, DIDO1, B4GALT5, TBC1D8, SLIT2, FMNL2, DAB2, CPXM1, ARHGEF26, SLC25A16, DPP9, NFX1, ELAVL1, ATP6AP2, WASL, VSTM4, RPL5, MARK3, HSPD1, WDR43,
MPHOSPH10, LDAH, MPHOSPH6, SPSB1, UBAP2L, SYCE1L, PDIA3, KPNA2, PPRC1, MAN2A1, NUCLEOLIN, ANXA1, PPP1CC, PTCH1, SETD5, COBLL1, IWS1, GRB10, TRIB1, EIF6, MYH7, FOXP1, TENT2, KRT18, PPAN,
PDGFRA, SETD1A, MFAP3, WDR37, UTP3, CASP3, CEMIP2, CLTC, CSRNP1, SERP1, SOCS5, SRSF5, KIF20A, NOC3L, HIP1R, NAA15, BICC1, NIFK, AKIRIN1, CPSF6, GALNT17, RSPO1, SEMA3E, CNN3, AKR1A1,
ABCA9, RBM12, PTN, UPF2, ATXN3, HEATR1, SEL1L, TGIF1, CATSPERE, LMBR1, PCGF6, CASQ2, ABHD17B, RGS6, ANAPC16, TLN1, CDH6, PAG1, LEF1, BLVRA, CNOT6L, GPR137B, NUP62, THSD7B, PRDM15,
HNRNPF, U2SURP, GLI1, AHCY, RRP7A, ST3GAL4, LITAF, PRRC2A, CYP7B1, PPP2R3B, GPBP1, CHST9, ETF1, UBE3C, RHOT1, FTSJ3, CPEB4, RBM34, DNAJA2, PLAT, NONO, SLC30A10, ERBIN, ROBO1, ARHGEF17,
PHF6, INHBA, TRIB2, NOLC1, PUS3, USP39, HNRNPH2, S1PR2, BRIX1, IMPDH2, TRIM8, MXRA8, LEMD3, SREBF2, RPS27, EHD4, ADGRA2, ANGPTL1, SEC61B, RPS5, HES1, TNFRSF1A, ABI1, PTGFRN, CCDC107,
EIF4A3, CNOT4, TFCP2, LAMB1, BLTP3A, UBE2N, CSE1L, ASIC2, PDE10A, RPL23A, SND1, PPP4R1, NANP, EP400, MRC2, RANGAP1, SRCAP, JRK, APRT, ANKRD13C, RGS4, PI15, STK38, PPP4C, IFT140,
BRD2, BUD31, NOL10, TXNL1, SDF2, NDEL1, MTUS1, TPP2, MTFR2, SMIM3, BLTP3B, IQCB1, TMX1, TRIM27, SF3A2, GOLPH3L, LTBP4, NUP88, MEIS2, NCOA6, NASP, RCOR1, MBOAT2, EIF4ENIF1, CTNNB1,
FHAD1, RND3, TBC1D10B, HDAC1, NDFIP1, CASP2, DDX21, ZC3H15, TRA2A, PP2D1, ZC3H4, SPCS3, DDX6, EXT1, CES1, CHAMP1, ARHGAP11A, OGA, CCDC59, IL4R, SMAD7, POLR1G, OMD, DYNLL1, PAFAH1B2,
RPL17, EIF4E, SLCO5A1, TEX10, ARF4, ACTL10, FLYWCH1, NRIP3, KCNJ3, SH3BP1, VAPA, SLC24A1, VCPIP1, RERG, ENTPD4, SMARCA5, BTAF1, INSL6, USPL1, GTF2I, PEX5, ALKBH5, PDGFD, RAB8B, CDH11,
CACNA1C, GFER, GNL2, CEL, BOP1, PARP9, XPO1, FAF2, ADSS2, UBQLN2, ZFC3H1, ARSI, HPCAL4, DDX52, TSC22D1, CCDC47, OAF, RPS15A, CRTAP, CRISPLD2, USP34, WLS, ALDH3A1, SQLE, REST,
CFH, ARPC3, DNTTIP2, TRIM59, SCAF8, CADPS2, TRAM1, TXNRD1, NFYB, METTL18, TMEM132C, PRICKLE2, CDC42EP3, CSNK1G1, JMJD8, EVI5, SNX11, ZSCAN26, ARL8B, THG1L, ALCAM, ARHGEF10, RBBP7, USP36, RRP12,
ZNF260, GAPVD1, THAP11, SLC39A10, NACC1, NUP50

Low expression (1022):
ARHGEF37, CAMSAP3, LRRTM4, MOGAT2, RAP1GAP, PRKAG2, HOXA4, GYS1, TMCC3, SLC22A23, MAPT, IMPA2, NFIA, RAB11FIP5, ESRRG, PDE4D, PGAP2, FMC1, SORT1, ACSS1, IDH3A, SOX6, GPD2, MPC1, TDRD9,
KIF26A, NDUFV3, NDUFB6, ACACA, TTC7B, ACSS2, LETMD1, XRCC6, PDK2, DDR2, UBE4B, COQ8A, DLAT, MTFP1, ABLIM1, CLCN4, SIK2, ACYP1, COMMD9, FASTK, PDHA1, ITPR2, SH3KBP1, SLC4A4, NHERF4,
PARM1, GPAT4, PDCD1LG2, PPP2R2C, ACO1, POPDC2, ACLY, OCRL, PLS1, RXRG, RNPEPL1, PDHB, ACO2, ACSL5, CIDEA, ZFHX2, CGREF1, ACSF2, PEX6, ADORA1, CCDC181, PTPRT, DAPK1, IDH3G, ACOT11,
GNAS, EIF4EBP2, TRPC1, THRA, HEY2, PFKFB3, GPAM, TUBA8, YBX2, GLYCTK, MTCH2, MYORG, SYTL5, ACOX3, FASN, NDUFV1, ANO2, NUDT15, ETFBKMT, PLCD1, MYO19, QRSL1, NDUFAB1, EPHX2, IVNS1ABP,
CS, UBAC1, CILK1, ACKR2, HAPLN4, SHC1, MECR, RTL8A, SNTB1, SDHD, DAGLA, PIGR, CPT1B, ODAD4, SLC24A3, PDK1, METTL8, LPIN1, HMGCL, COX6B1, SLC25A35, PRKACA, KCNB1, COX5B, SAMM50,
UQCRFS1, CARHSP1, PREX2, PHOSPHO1, POMGNT1, TP53I13, RMDN1, IDH3B, GPR157, COX7A2, RIN2, UQCRB, SAMD11, AGPAT3, SLC25A20, PM20D2, MRPL2, GPLD1, EFNA5, ECH1, ACADL, ETFB, C1QTNF9, FAM89A, FBXW5,
NDUFB10, FNIP2, SUCLG1, ADRA1D, NUDT12, WDR91, TACR1, EIF4E3, GNAO1, ATP10D, MREG, NR1H3, ACADVL, AKR1E2, HK2, GLUL, RGMA, NRTN, NCOA1, OSBPL1A, COX6C, NDUFB7, RASSF6, PDE4A, PTGR3,
SOX5, STARD5, FHIP2B, SLC27A1, FNDC5, STX6, CERK, CHCHD3, MKNK2, PTDSS2, R3HDM2, NUDT8, ATP5MG, FAM151A, BNIP5, MEGF9, PPARGC1B, VIM, EHHADH, ABCD4, TMEM140, SCPEP1, PRR15, GCK, CDH23,
PLCB3, THRB, NDUFA8, CYC1, ITPK1, SUCLA2, ACAT1, NDRG2, ACACB, COX7B, DDHD1, LRRC3B, TSPAN17, ABCA2, LDHB, DUSP10, ARHGEF28, SLC25A42, ESRRB, CHKB, CYCS, TRPT1, COG2, SLC39A13, PROM2,
PDK4, PADI2, ESRRA, ACAA2, RNF144A, LONP2, NUDT16, TARS3, ANKH, RASL12, FFAR2, PPARA, RRAGC, KLHL24, AKT2, OARD1, OLFML1, NDUFB3, UQCRC1, TM6SF2, PYGL, CORO6, NDUFV2, CSPG4, SDHB,
ATOSA, SDHC, HADHA, RPRML, NMNAT3, NDUFB8, EEFSEC, TIAM1, ANGEL1, NDUFA6, COX10, INSR, CDC42BPG, LYRM7, KCNA5, HADHB, SULT2B1, ENC1, NDUFA3, BAK1, PKP2, GABBR1, MAP6D1, NDUFS4, MLXIP,
SDHAF1, ACADM, NDST3, TSPO, FNBP1L, TBKBP1, NDUFA9, KLC4, TMEM38B, MFN2, AFG3L2, FBXL4, PCYOX1, ATP1A2, STIMATE, TIMM21, OSCAR, PLEKHA7, TIMM17A, NDUFS8, FHOD3, CELF2, MSRB1, MAL2, MAP4K2,
CD300E, RETSAT, SLC2A4, EBF1, TIMM50, ALPK1, GSR, ACOX1, KIFC2, ABCB11, ABLIM3, MAPRE3, NOD1, NEU2, ABHD1, NDUFA10, ISCA1, SGCA, SLC10A7, PPFIBP2, LACTB2, MDH2, DIPK1A, ITPRID2, UCK2,
SLC25A11, CNST, KRT79, ALDH9A1, PDE3A, CROCC, COXFA4, PTGR2, TMEM250, ENO1, BNIP1, TMEM79, SLC46A3, SFXN5, NDUFS3, MMAA, HACD2, VSTM5, BCKDHB, PPP2R5A, NDUFS7, ECI1, ITPR1, PRDX5, CDKN1A,
MTFR1L, MED12, HID1, TRIM14, HLX, PRODH, PECR, SGPL1, IRAK3, PCBP4, SYNE2, RTN1, KCNIP4, ABCC10, ERBB4, NUDT7, HOXA5, TRNAU1AP, TSPAN12, INPP1, EHD1, PPP2R5D, ATP5PO, ETFA, COQ10A,
PNPLA7, NTRK3, RUFY3, MRPL4, TSPAN8, FAM221A, MTM1, VEGFB, TLCD3B, NDUFS1, ACOT8, NUDT22, PHLPP1, APOO, TRIM68, ATF5, GBE1, AIG1, MINDY2, RNF125, PCNX1, NEURL2, FITM2, YPEL3, BBS10,
MRPL12, SLC40A1, CLPX, FAM241A, OGDH, MAPK3, PLIN5, SNN, TAF3, TDRD1, ZFYVE1, BLM, PFKL, PEX19, SLC43A1, PTGER2, EIF4EBP1, FAM162A, TMEM141, TMEM62, FLOT1, DNAJC19, BMERB1, SLC25A5, COX7C,
LNX1, GGA1, CNTNAP1, GPI, CRAT, ZBTB8B, SLC7A6, RALGAPA2, EFS, ZNF768, FRY, PPARGC1A, ADAMTS12, CAMTA2, MDH1, GNE, LGR6, ACSL1, SLC25A1, PRAG1, SYT7, MYLIP, RXRA, SUN1, TRHDE,
ALKBH7, U2AF1L4, GGCT, ALX4, VWF, DGAT2, DEPTOR, PLEKHG3, TSPAN2, FAM168A, PIEZO1, PLD1, MRPS28, RBCK1, ESRP1, HIPK2, MARK1, ACTR8, KCNG2, HACL1, NLRX1, TOB2, TOGARAM2, CORO1C, SLC35F1,
SIRT2, COX6A1, MECOM, ITPKA, USP18, TPMT, ADRB1, PEG3, MIGA2, DMAC2, ECSIT, RAB43, COQ7, HDDC3, MRPL35, AFG1L, ADCY6, CD274, ASB8, PNPLA3, MKRN2, MAP3K12, ETFDH, SLC29A1, GALE,
LRPPRC, CRLS1, RCBTB1, EMC2, PKN1, LRRC57, UGP2, CPPED1, RASA4, DNAH1, IDH2, CBFA2T3, PDE3B, UFSP2, RGS2, COQ9, ATP5F1A, ART3, AK2, TSPAN14, SDR39U1, GRIK3, ECHDC1, LRRC56, ANXA6,
RNF31, TIMP4, SORD, HABP4, MYRIP, OSBPL6, MRPL40, ARL8A, MPC2, NFATC1, RB1, RNF182, TNFSF13, RTRAF, PYURF, ATP13A2, PLLP, RGS3, NUDT6, PFDN6, GYPC, MRPL18, TSPAN13, SIX1, UQCRC2,
ABCB9, NEDD9, TSHZ1, CISD3, TIPARP, PSTK, RNPEP, SLC37A4, APMAP, ABHD12, MRPS5, ALDH5A1, GPR155, KAT2B, ADD3, PLAAT3, KIF16B, GNPAT, CAPN2, RPS6KL1, SSH2, KIF13A, MRPS24, FABP3, ASPA,
PRKCH, ACOT13, CNDP2, MRPL30, TIMM44, C5AR2, IFRD1, NDUFA2, KIF1C, CDKN1B, IMMT, DPAGT1, ATG10, SLC28A2, MBD4, ZFAND6, CHAF1B, MAPKAPK3, DDO, PIGQ, RBSN, ENPP2, TTC38, UQCC4, SGK2,
TMEM94, PEX1, DMAP1, FICD, SORBS1, NDUFS2, GRIFIN, FFAR4, CORIN, MYH7B, ACADS, GPX3, CNNM3, PIAS3, MYT1L, HSD17B4, MRPL20, TBC1D30, SKAP2, FGD4, VDAC2, BNIP3, EBF2, TMEM44, TMEM252,
ENPP5, RETREG2, TXNIP, BICD2, PCCA, AGAP2, EEIG2, DIP2A, CRYBG3, PKM, TRPM4, UQCC6, SGCG, CEACAM1, RPE, RBFA, PHGDH, SLC19A1, GASK1A, HEPACAM, LAMP1, PIK3C2B, SLC49A4, MRPL19, LIPE,
KLHDC2, FH, MAP2K5, TRPC3, ENDOG, PFKFB4, NDUFA11, LAMTOR4, CUZD1, NPEPL1, MRPL11, STEAP3, LRP6, CDK5RAP1, ASPNAT, SMIM19, SLC25A51, RTF2, SH3GLB2, TEX264, DHRS7, MRS2, PDHX, DIPK2B, FANCA,
XPNPEP2, TMEM14C, SYCP3, MTMR10, CAT, KCNJ11, CIAO3, MCOLN1, PACS2, MYCBPAP, ATP1B3, EXOC6, CCDC88C, IQSEC1, CCDC85A, TOMM40L, PLPP6, FRYL, LRIG1, NDUFB4, GFAP, UBE2G2, RILP, TMEM171, MRI1,
POLL, CTNNA3, LRRC20, FUT8, KCNH3, STK16, TAMM41, SLC2A9, PODN, SIRT3, SLC1A3, PFKFB1, SCTR, IP6K3, AMHR2, DMTN, GARS1, ASNS, GIPR, RBPMS2, FN3K, RNF122, NEDD4L, SLC8B1, BTBD1,
EXOC3, PTP4A3, KLHL32, TBX5, CLIC3, FAM174A, HIGD2A, VPS51, P2RX5, AHCYL1, CORO2A, PEX3, TRARG1, P2RY1, TCF15, TLN2, LHX6, PLA2G15, DGKI, SLC41A1, NGRN, PGAP4, DUSP23, CRYBB1, KRT17,
PLAAT5, TRAF4, ABHD16A, RANBP17, PHF8, SPARCL1, RTN4IP1, PXMP2, RPS6KA4, MTARC1, GPR135, GSTZ1, ALDH3A2, POLD2, ERCC5, AHI1, GRSF1, PTGER3, SH3GLB1, XYLT2, ABHD15, PPP6R2, LARP1B, CDSN, DNAAF9,
COQ4, SP100, FLAD1, PIM3, MRPS15, PYGB, PMAIP1, PPM1K, FGD5, GMPR, DMP1, PLPBP, CNNM2, SYT3, DECR1, DIS3L2, LAMTOR1, OPHN1, ZCCHC24, LLGL2, ITIH5, CHP2, TALDO1, SLC22A3, CYRIA,
PLAG1, PHYH, SH2B2, MAN1C1, GUCD1, OGFR, VDAC3, ACOT2, SHISA4, GSS, HPS1, ACAD11, MOCS1, PRDM8, NARF, ADRB3, LPCAT1, NAMPT, MEOX2, RITA1, CFLAR, GPD1, CIAPIN1, S1PR5, DTX2,
MICU1, ATRNL1, MALL, ADRA2C, MRPL44, WNT11, GRK5, CSAD, BLOC1S5, AK1, RANBP9, MROH1, STIM1, STMN3, ALG8, SLC43A2, STAMBP, NRG4, ABHD14A, SPSB4, SUOX, SNX9, PARL, PPP1R3B, L3HYPDH,
TMEM179, SEMA6B, TMEM134, CRLF1, HIPK3, CHRNA2, MRPL24, COXFA4L2, ANK2, WDR45, CDIP1, SESN1, GNPTAB, DLD, XRCC1, PAPSS2, HCCS, TGM2, PSAP, VPS13C, PLCB4, DTNA, RAD21, INKA2, RMDN3,
NDE1, PGM5, ATP5F1B, SH3YL1, KHSRP, IFNGR2, SPTBN4, CD302, PRDM9, MYL1, CHN1, RCBTB2, CRELD1, ACCS, CFAP410, TRANK1, KCNH2, HSDL2, VGLL4, GIPC2, GLCCI1, ERLIN2, DNAJC30, HMGCS1, TPPP,
MOCS2, CLIC5, SLC16A11, ASPSCR1, WDSUB1, UNC5B, CARM1, PTH1R, YBX1, CHPT1, NDUFB11, CALHM5, ASPG, RBMS1, MCF2L, HAUS5, HSD17B12, MPST, PDGFRL, ALDOA, ENPP1, IFT25, PTPN12, ZMYND10, LETM1,
AGL, MT-CYB, UCKL1, SPG11, CLYBL, FNTA, ABCC8, DAG1, ADORA2A, SCD, AACS, GBA2, DHPS, TRAK1, RASGRF2, SREBF1, DHRS7B, ORMDL3, CAD, OPA1, CTSZ, ANO4, IL15RA, LMAN2L, EPCAM,
MAP4K4, ZER1, MRPL16, CEP131, MFSD6, KCTD18, IDH1, GPN3, TANGO6, DHRS11, HINT3, RAB5B, CLDN7, SYNGR1, PRKAR2B, HEXB, HPCAL1, NUDCD3, GPR137, PHKG1, GARRE1, FOXP2, PGPEP1, SULT1A1, ADSL,
CDK5, ELFN1, TMED1, CAPN13, SEPTIN9, PSMD8, COQ5, CSMD1, MT-ND2, PROM1, DHRS4, SDHAF2, PELI1, INO80C, APLNR, KDM7A, PPARG, EIF2B5, ACY1, CFD, FLACC1, SNX25, AGPAT2, ANKRD44, GRINA,
PSPH, APLP2, SOX7, MAGI3, NAPRT, TTPA, APOA1, PTGFR, CDH13, EXD2, G0S2, EHD2, RHOBTB3, SNRK, R3HDM4, ZNF423, UQCC1, KCNJ8, COASY, PIP4K2C, MMADHC, ANKRD27

Gene set: t60-adrenal_female_1w
rat tissue sample identified by [tissue]_[sex]_[age in weeks] (Molecular Transducers of Physical Activity Consortium)
